Mouse 314 NP SUB
Mus musculus, Enrichr library Allen Brain Atlas 10x scRNA 2021

Set type: marker genes of a cell type
Resource: https://portal.brain-map.org/

Up-regulated or higher (8):
- A330102I10Rik (RIKEN cDNA A330102I10 gene)
- Abhd3 (abhydrolase domain containing 3)
- Ell2 (elongation factor for RNA polymerase II 2)
- Gm28905 (predicted gene 28905)
- Gm40841 (predicted gene, 40841)
- Mcc (mutated in colorectal cancers)
- Plcb4 (phospholipase C, beta 4)
- Xkr6 (XK related 6)

Down-regulated or lower (30):
Astn1, Atp8a1, Auts2, Bsn, Cacna1b, Ccdc88a, Cyria, Edil3, Gabbr2, Gpm6b, Grid2, Hmgn3, Kcnh7, Kcnq5, Kctd16, Lrp1b, mt-Nd3, Pcdh17, Pcdh7, Ptk2b, Ptprg, Rere, Sntg1, Sorbs1, Sorbs2,
Syne1, Timp2, Tmem132b, Ttll7, Ube2ql1
